Pulmonary Fibrosis and/or Bone Marrow Failure Syndrome, Telomere-Related, 2
Homo sapiens, Rat Genome Database disease ontology annotations

Identifier: DOID:9000785
Synonyms: PFBMFT2; Pulmonary Fibrosis and/or Bone Marrow Failure, Telomere-Related, 2
Parent terms: is a Pulmonary Fibrosis and/or Bone Marrow Failure Syndrome, Telomere-Related
Evidence codes: IAGP association of genotype and phenotype

Genes annotated directly (1):
- TERC (telomerase RNA component): IAGP from ClinVar; IAGP from OMIM; IAGP from ClinVar PMID:14630445; 2 more
